Bri3bp
Mus musculus, miEAA, miRTarBase mature

microRNAs (29):
- mmu-miR-1192
- mmu-miR-1251-5p
- mmu-miR-129-1-3p
- mmu-miR-129-2-3p
- mmu-miR-136-5p
- mmu-miR-15a-5p
- mmu-miR-15b-5p
- mmu-miR-16-5p
- mmu-miR-1907
- mmu-miR-195a-5p
- mmu-miR-1971
- mmu-miR-1981-5p
- mmu-miR-200b-3p
- mmu-miR-200c-3p
- mmu-miR-3086-5p
- mmu-miR-3097-3p
- mmu-miR-3102-3p
- mmu-miR-3110-5p
- mmu-miR-322-5p
- mmu-miR-3473c
- mmu-miR-429-3p
- mmu-miR-495-3p
- mmu-miR-497a-5p
- mmu-miR-503-5p
- mmu-miR-509-5p
- mmu-miR-5125
- mmu-miR-652-3p
- mmu-miR-717
- mmu-miR-759
